Gene group: Gonadotropin releasing hormone receptors (GNRHR)
Species: Homo sapiens
Database: HGNC gene groups
Description: The gonadotropin-releasing hormone receptor (GNRHR), also known as the luteinizing hormone releasing hormone receptor ( LHRHR ), is a member of the seven-transmembrane, G-protein coupled receptor (GPCR) family. It is expressed on the surface of pituitary gonadotrope cells as well as lymphocytes, breast, ovary, and prostate.  This receptor is a 60 kDa G protein-coupled receptor and resides primarily in the pituitary and is responsible for eliciting the actions of LHRH after its release from the hypothalamus. Upon activation, the LHRHr stimulates tyrosine phosphatase and elicits the release of LH from the pituitary.  Evidence exists showing the presence of LHRH and its receptor in extrapituitary tissues as well as a role in progression of some cancers.
Identifier: HGNC group 227
Parent terms: subgroup of Peptide receptors

Members (2):
- GNRHR2 (gonadotropin releasing hormone receptor 2 (pseudogene))
- GNRHR (gonadotropin releasing hormone receptor)
